GO term: pseudouridine 5'-phosphatase activity
Species: Homo sapiens
Database: Gene Ontology annotations
Description: Catalysis of the reaction: pseudouridine 5'-phosphate + H2O = pseudouridine + phosphate.
Identifier: GO:1990738
Parent terms: is a phosphatase activity
Aspect: molecular function
Evidence codes: IDA direct assay; IEA electronic annotation

Genes annotated directly (1):
- PUDP (pseudouridine 5'-phosphatase): enables, IDA PMID:20722631; IEA
